Organism: Homo sapiens
Source: ChEA3 tissue library, cervix
Content: genes co-expressed with the factor in samples of this tissue

Co-expressed genes (300):
PTGIS, GAL3ST4, KIAA0408, SLC7A14, CCDC149, ST6GAL2, TMEM119, DENND10, ZNF677, LRRC2, VASH2, MLPH, FKBP7, APPBP2, RTL5, ARMC9, ATL1, GPR137C, ZNF20, DYNC2LI1, CAB39L, GCC2, JAM2, CEP112, SMIM14,
CMYA5, SYT11, ZNF528, TIPE3, AS3MT, SYT5, SOX6, C6orf141, ZNF439, ZNF726, KLHL7, ABRAXAS1, ATXN1, PPM1K, AP006285.1, AP006285.2, GTF2IRD2, RSPH3, DCC, CALCOCO2, SLC36A2, PKNOX1, PLEKHH2, DRAXIN, KCTD18,
KANSL1L, ZBTB8B, PAK3, TCF4, RPS20P22, MITD1, RPLP0P2, CCDC27, OLA1P2, USP32P1, FAM180A, COX18, GPRIN3, MBD5, ZNF253, TMEM86A, NRK, FAM110B, ZNF250, GSTT4, AMPH, POLN, MSRA, RWDD2A, SULT2A1,
PCDH10, ZNF829, ZNF540, CREBRF, ZIM3, PPM1D, PCDHA9, ZNF506, CC2D2A, GUSBP5, ZNF70, DCUN1D3, SVIP, CA5A, SSTR2, DZANK1, SENP7, LRRC25, ARHGAP42P4, WDR17, ZNF101, ZNF737, DACT3, USP9Y, ZNF487,
RP11-2I17.1, RCN2, CLN8, ZNF667, PCDHA10, VPS41, DMC1, SLC14A1, PTPN7, ZNF268, CSMD2, ZC3H13, RP11-229P13.2, COL9A1, TBX2, DEPDC4, SLC24A4, IPO5P1, CTB-134H23.3, AC092933.4, SLC19A3, KCNMB2, ZSWIM7, ATP1A4, PPP2R3A,
GABPB2, NOS2P3, HERC2P8, FAM177A1, RP11-231P20.6, NLGN4Y, IFT20, RP11-74M13.4, TMEM106B, MVP, RBPJ, OLFML1, PLXDC2, FAM221A, TBC1D27P, MYL10, HERC2P5, DMAC2L, ABCC9, MR1, BCDIN3D, TAF8, N4BP2L1, IL17RD, ZNF568,
CDC5L, AC074019.2, E2F3P2, ABHD1, PAPOLG, LMOD3, FAM151B, RBP1, CCDC150, ZNF826P, TFDP2, ZNF875, MYOG, ZNF843, ZNF397, ITIH5, HMGB1P39, PADI4, SENP2, ZNF567, AC098614.2, TNFSF15, PCDHGA8, ZDHHC15, SLC11A1,
UEVLD, ZNF716, CFAP299, TMEM116, ZNF432, TSPAN5, EIF1AY, RP11-648O15.1, SPPL2A, ZNF264, CCDC69, ALDH6A1, BORCS7, OTUD6A, ZNF83, SLC30A8, CELP, RP11-390M11.1, ARMCX1, ORAI2, XXBAC-BCX105G6.12, CNKSR3, DRC8, AMD1P4, TBCCD1,
GNG4, OPA3, GP2, TSLIG3C, RP5-1000K24.2, RP13-198D9.4, SERF1A, C14orf132, ABCA6, MTFMT, HNRNPA1P54, SNX29P2, LRRC57, NBEAP1, YIPF4, SLFN12L, RPS11P6, THAP6, DMGDH, PRELP, RP11-1016B18.1, TLR7, MTHFD2P1, CLEC1A, GTPBP10,
CPAMD8, DTWD2, CARD8, RP11-473P24.2, C2, AC027612.3, PRND, IFT22, CRX, ST18, PDGFD, DOP1B, TMC1, TRAPPC2, RP11-597D13.7, PLXNC1, TRIM69, PCDH11X, AARD, RNF115, MPP4, SEPTIN14, EPHA4, NRROS, TNFRSF9,
ZNF430, GRAMD4P3, CCDC141, CLEC3A, LRMDA, MS4A2, NOTO, TMEM41B, TRA2A, FTLP10, RP11-58E21.1, RAB21, TMEM266, CCDC28A-AS1, SDC3, LRRC43, EPHA10, RNF125, IQCN, DDX50P1, KCNJ6, FNIP2, SFTPB, NPAP1P2, RASSF3,
LRRC37A5P, PDE4C, RPL21P122, ZSCAN2, GNRHR2, PCDHB16, NOX4, ATG10, CPQ, FREM2, ILKAP, RP4-701O16.5, TRIM22, PCDHB1, ZNF321P, RP11-302B13.1, PIK3C3, PLA2G4D, KCNG4, ZNF320, RP4-673D20.3, COL28A1, LRRN4CL, AC009967.3, TNFSF14

Transcription factor: SETDB2 (SET domain bifurcated histone lysine methyltransferase 2)
